MLXIP (MLX interacting protein)
Homo sapiens, ChEA3 tissue library, cervix

Content: genes co-expressed with the factor in samples of this tissue

Co-expressed genes (299):
GSE1, DNM2, KMT2D, EPS15L1, FAM193B, RDH13, AKT2, NCKAP5L, GTPBP1, ATXN2, ABCC10, BAZ2A, PTPRS, MECP2, MAVS, SCAMP4, RASEF, MAU2, TRAPPC12, CELSR2, SYMPK, KIF18B, CLCN2, DBF4B, SEC16A,
PRRC2B, EXD3, CASP2, SLC35H1, GCN1, PLPP2, TNK2, EP400, NPHP4, EVL, PLXND1, ADGRL1, LLGL2, EHMT1, LPCAT4, ANKRD52, TYK2, BRF1, MOV10, GATD1, PGS1, WDR62, PHF12, CSNK1D, TNPO2,
ATP13A1, CACNB3, GAK, ATG16L2, DIP2A, NUP210, NBEAL2, MGRN1, DIDO1, MYO7A, C2CD2L, CLK3, GMIP, HM13, RAI1, RNF31, UBAP1L, PPIL2, CDH24, MLLT6, TMEM63A, GGA1, PLEKHM1P1, MYO18A, NEDD4,
TMEM120B, CLN3, TRRAP, PIEZO1, SPIRE2, SGSH, ERBB2, C19orf47, PPP1R13B, ZNF335, PANK4, PPM1F, PFAS, TPCN1, SMARCC2, RILPL1, RBM33, NISCH, PLA2G6, KATNIP, POMT2, TTC7A, PASK, AMBRA1, LTB4R2,
IGF1R, PPARGC1B, FHOD1, CLASRP, ATP11A, SRCAP, ITPR3, ESRP2, PLCD3, QTRT1, ATP9B, SLC12A4, ZFYVE26, MTG2, ARFGAP1, GSG1, KCNC4, E2F2, SOX13, PRDM15, UPK3B, CLDN15, POLR1A, QPCTL, BBS1,
FHIP2B, PTPN23, EP400P1, FANCA, ZNF276, SPG7, CCDC142, PLCXD1, PRRC2A, TRAPPC9, WDR59, TBC1D10B, GGA3, ZNF526, RHBDF2, SLC35E1, C15orf40, DMWD, CABIN1, PITPNM2, SLC27A5, KLHL25, HECTD4, OGFOD3, RBM14-RBM4,
ASTN2, ZNF76, CFAP54, LENG8, WWP2, CDK10, CARS2, DGKZ, KLHDC4, SETDB1, TOP3B, LTBP4, MT-ND6, STARD8, SLC12A9, SLC22A20P, CAD, TSC2, OBSCN, ADGB, ANKLE2, KIFC1, CCDC125, ARHGEF1, SETD1B,
TBC1D9B, PROSER3, KIAA1328, ILF3, CATSPER2, PDXK, ABCA2, ZNF783, MAPK8IP3, CUL9, HDAC7, PPP1R13L, RPAP1, AKAP17A, FZR1, ARHGAP39, SLC38A7, DIAPH1, CCDC85C, DENND4B, P3H1, PILRB, WDR13, L2HGDH, TROAP,
ENGASE, PPP1R12B, PDZD7, HCFC1, CCDC57, ZC3H11D, PPRC1, CENPT, POLR2A, HCN3, MGAT5B, POLE, CNKSR1, EXTL3, BRD9, SCAP, FOXK1, FAM241A, GDPD5, CEP250, CLSTN3, TACC2, GAA, PEDS1, TBCD,
DMPK, TMEM80, UPK3BL1, DENND3, ACIN1, WDPCP, FSIP2, TUBGCP6, CCDC88C, PRR5, ASB3, ANKS3, RP11-192H23.4, IL17REL, LCAT, GSTT1, AACS, COL9A3, RCCD1, CC2D1A, ESPL1, HIP1R, TMEM63B, IGHMBP2, ABCB8,
MICALL2, SHFL, SMPD4, WNK2, EML3, MAML1, ANKRD9, BRD4, SS18L1, TTLL3, SRCIN1, WDR55, VPS4A, HTN1, PABPC1L, KIAA1549, MIER2, FAM131A, GTF2IRD1, LRRTM4, ZDHHC11, DOT1L, SREBF1, IRF3, DPH1,
SLC12A7, C4orf36, TJAP1, NAA40, SULT1B1, C2CD3, SEMA4C, ARHGEF16, MZF1, FBXL18, AOC2, GRIPAP1, LRCH3, ASXL1, NADSYN1, DOCK6, SZT2, LRWD1, KPNA5, URB1, TRIM65, FBXO44, PARP15, RPTOR
